# acromesomelic dysplasia

Organism: Homo sapiens
Source: GenCC gene-disease validity submissions

Genes (1):
- DDX41 (DEAD-box helicase 41): limited (autosomal recessive, Ambry Genetics)

Identifier: MONDO:0019696
